Gene set: pre-T cell receptor complex
Species: Homo sapiens
Database: Enrichr library Jensen COMPARTMENTS
Set type: proteins located in a subcellular compartment
Resource: http://compartments.jensenlab.org/

Genes (112):
ACKR2, BCL11B, BCL2L1, C1orf56, CACYBP, CBL, CCL25, CCR9, CD1D, CD247, CD27, CD38, CD3D, CD3E, CD3G, CD4, CD44, CD48, CD5, CD69, CD7, CD8A, CLPS, CTNNB1, CXCL12,
CXCR4, DDX41, DGKA, DLL1, DLL4, DNAJA3, DOCK2, EGR1, EGR3, ELAVL4, EPHA7, FLT3, FLT3LG, FOXN1, FOXP3, FYN, GIMAP4, GLI2, GRAP2, HELLS, HSA-MIR-181C-5P, HYI, ID1, ID2, ID3,
IKZF1, IL2RG, IL7, IL7R, ITGAE, ITPKB, KIDINS220, KIT, LAT, LAT2, LCK, LCP2, LFNG, LMO1, LYL1, MAML1, MYB, NCK1, NFATC1, NKAP, NOTCH1, NOTCH3, NOTCH4, NRARP, NUMB,
PIK3CD, PIK3CG, PIK3R5, PLCG1, PRSS16, PSMB11, PTCRA, RAC2, RAG1, RAG2, RAPGEF1, RASGRP1, RASGRP3, RGS1, RHOH, RORC, SHC1, SLC6A7, SOCS1, SOS1, SOS2, SPIB, SRC, SYK, TAL1,
TCF12, TCF3, THEMIS, TP53, TXK, UNC119, VAV1, ZAP70, ZBTB35, ZFP36L1, ZFP36L2, ZNF148
